Organism: Homo sapiens
Source: Harmonizome dataset KEA Substrates of Kinases
Set type: kinase
Association: substrate-kinase associations from low-throughput or high-throughput phosphoproteomics data
Measurement: association by data aggregation

Genes (10):
- CDKN1A (cyclin dependent kinase inhibitor 1A)
- CDKN1B (cyclin dependent kinase inhibitor 1B)
- CEBPA (CCAAT enhancer binding protein alpha)
- CELF1 (CUGBP Elav-like family member 1)
- CTNNB1 (catenin beta 1)
- FOXM1 (forkhead box M1)
- NPM1 (nucleophosmin 1)
- RB1 (RB transcriptional corepressor 1)
- RBL2 (RB transcriptional corepressor like 2)
- RUNX1 (RUNX family transcription factor 1)

Set: CDK6
cyclin-dependent kinase 6. The protein encoded by this gene is a member of the cyclin-dependent protein kinase (CDK) family. CDK family members are highly similar to the gene products of Saccharomyces cerevisiae cdc28, and Schizosaccharomyces pombe cdc2, and are known to be important regulators of cell cycle progression. This kinase is a catalytic subunit of the protein kinase complex that is important for cell cycle G1 phase progression and G1/S transition. The activity of this kinase first appears in mid-G1 phase, which is controlled by the regulatory subunits including D-type cyclins and members of INK4 family of CDK inhibitors. This kinase, as well as CDK4, has been shown to phosphorylate, and thus regulate the activity of, tumor suppressor protein Rb. Expression of this gene is up-regulated in some types of cancer. Multiple alternatively spliced variants, encoding the same protein, have been identified. [provided by RefSeq, Nov 2009] (NCBI Entrez Gene Database, 1021)
Link: http://www.ncbi.nlm.nih.gov/gene/1021
